Primary progressive aphasia
Homo sapiens, Enrichr library Rare Diseases GeneRIF Gene Lists

Set type: genes associated with a disease
Resource: https://www.ncbi.nlm.nih.gov/gene/about-generif

Genes (19):
APOC1, APOE, APP, C9orf72, FOXP2, GBA1, GRN, GSK3B, LRRK2, MAPT, NEFL, PRNP, PSEN2, SERPINA1, SQSTM1, TARDBP, TOMM40, TREM2, VCP
